hsa-miR-412-5p
Homo sapiens, DIANA-TarBase v9

Targets supported by HITS-CLIP (35):
ASH1L CALM3 CAND1 GLUD1 GLUD2 GNB1 H3C11 INTS1 ITPR1 LDB2 LIFR MAP1B MAP4K4 NR3C1 PAFAH1B1 PHF12 PIGO PIK3R4 PRKAA1 PRKAR1A PRKDC PTK2B PXDN RHOBTB2 SH3BGRL
SPATA2 SYF2 TMF1 UBR3 UNC13C USP1 VCP WDR11 WWC2 ZBTB34
